Organism: Homo sapiens
Source: miEAA, NPInter mature

microRNAs (145):
hsa-miR-15b-3p hsa-miR-4291 hsa-miR-548f-3p hsa-miR-574-3p hsa-miR-1264 hsa-miR-3149 hsa-miR-1912-3p hsa-miR-379-3p hsa-miR-1260a hsa-miR-509-3p hsa-miR-411-3p hsa-miR-302b-3p hsa-miR-25-3p hsa-miR-497-3p hsa-miR-1229-3p hsa-miR-22-3p hsa-miR-3167 hsa-miR-1323 hsa-miR-16-1-3p hsa-miR-223-3p hsa-miR-24-2-5p hsa-miR-147b-3p hsa-miR-3165 hsa-miR-181a-3p hsa-miR-1913
hsa-miR-362-5p hsa-miR-767-3p hsa-miR-539-5p hsa-miR-1276 hsa-miR-7-1-3p hsa-miR-876-3p hsa-miR-381-3p hsa-miR-3065-3p hsa-miR-548d-3p hsa-miR-92b-3p hsa-miR-628-3p hsa-miR-548o-3p hsa-miR-205-3p hsa-miR-409-3p hsa-miR-300 hsa-miR-4328 hsa-miR-101-3p hsa-miR-203a-3p hsa-miR-502-3p hsa-miR-182-3p hsa-miR-4273 hsa-miR-181b-5p hsa-miR-503-3p hsa-miR-361-3p hsa-miR-3170
hsa-miR-3192-5p hsa-miR-106a-3p hsa-miR-3180-3p hsa-miR-367-3p hsa-miR-17-3p hsa-miR-1208 hsa-miR-448 hsa-miR-653-5p hsa-miR-922 hsa-miR-302d-3p hsa-miR-3130-3p hsa-miR-654-3p hsa-miR-4251 hsa-miR-1245a hsa-miR-93-3p hsa-miR-452-3p hsa-miR-548a-3p hsa-miR-363-5p hsa-miR-331-3p hsa-miR-324-3p hsa-miR-548e-3p hsa-miR-513a-3p hsa-miR-106b-3p hsa-miR-3146 hsa-miR-302c-3p
hsa-miR-20b-3p hsa-miR-29b-2-5p hsa-miR-1827 hsa-miR-100-3p hsa-miR-1252-5p hsa-miR-1260b hsa-miR-4276 hsa-miR-370-3p hsa-miR-589-3p hsa-miR-576-3p hsa-miR-129-2-3p hsa-miR-193b-3p hsa-miR-29a-3p hsa-miR-337-3p hsa-miR-558 hsa-miR-545-3p hsa-miR-2861 hsa-miR-450b-3p hsa-miR-329-3p hsa-miR-24-1-5p hsa-miR-1248 hsa-miR-297 hsa-miR-33b-3p hsa-miR-509-3-5p hsa-miR-3153
hsa-miR-563 hsa-miR-544a hsa-miR-769-3p hsa-miR-4329 hsa-miR-20a-3p hsa-miR-7-2-3p hsa-miR-1226-3p hsa-miR-616-3p hsa-miR-195-3p hsa-miR-6838-5p hsa-miR-30c-2-3p hsa-miR-3161 hsa-miR-424-3p hsa-miR-548q hsa-miR-499a-3p hsa-miR-3140-3p hsa-miR-33a-3p hsa-miR-582-3p hsa-miR-4275 hsa-miR-181d-5p hsa-miR-103b hsa-miR-217-5p hsa-miR-938 hsa-miR-216b-5p hsa-miR-548t-5p
hsa-miR-548p hsa-miR-4301 hsa-miR-380-3p hsa-miR-1267 hsa-miR-3163 hsa-miR-4314 hsa-miR-155-3p hsa-miR-15a-3p hsa-miR-198 hsa-miR-3120-3p hsa-miR-342-3p hsa-miR-577 hsa-miR-92a-1-5p hsa-miR-4268 hsa-miR-2115-3p hsa-miR-493-3p hsa-miR-455-3p hsa-miR-567 hsa-miR-30c-1-3p hsa-miR-605-5p

microRNA set: TOMM20
